# cortical granule

Organism: Sus scrofa
Source: Gene Ontology annotations
Aspect: cellular component
Evidence codes: IEA electronic annotation; ISS sequence or structural similarity

A secretory vesicle that is stored under the cell membrane of an egg. These vesicles fuse with the egg plasma membrane as part of egg activation and are part of the block to polyspermy.

Genes annotated directly (5):
- HEXB (hexosaminidase subunit beta): located in, ISS; IEA
- ASTL (astacin like metalloendopeptidase): located in, IEA
- CALR (calreticulin): located in, ISS; IEA
- MYH9 (myosin heavy chain 9): located in, IEA
- PADI6 (peptidyl arginine deiminase 6): located in, IEA

Identifier: GO:0060473
Parent terms: is a secretory granule
